microRNA set: Inflammatory mediator regulation of TRP channels
Species: Mus musculus
Database: miEAA, KEGG mature

microRNAs (144):
- mmu-miR-146a-5p
- mmu-miR-466b-3p
- mmu-miR-467f
- mmu-miR-203-3p
- mmu-miR-125b-5p
- mmu-miR-683
- mmu-miR-15a-5p
- mmu-miR-758-3p
- mmu-miR-466e-5p
- mmu-miR-370-3p
- mmu-miR-466n-3p
- mmu-miR-381-3p
- mmu-miR-7a-1-3p
- mmu-miR-466e-3p
- mmu-miR-146a-3p
- mmu-miR-136-5p
- mmu-miR-324-3p
- mmu-miR-335-3p
- mmu-miR-466c-3p
- mmu-miR-3470a
- mmu-miR-5046
- mmu-miR-181a-5p
- mmu-miR-34b-5p
- mmu-miR-148a-3p
- mmu-miR-129-2-3p
- mmu-miR-18a-5p
- mmu-miR-873a-5p
- mmu-miR-425-5p
- mmu-miR-29a-3p
- mmu-miR-717
- mmu-miR-3064-5p
- mmu-miR-297a-5p
- mmu-miR-703
- mmu-miR-135b-5p
- mmu-miR-466l-5p
- mmu-miR-1960
- mmu-miR-106b-5p
- mmu-miR-141-3p
- mmu-miR-674-5p
- mmu-miR-297b-3p
- mmu-miR-124-3p
- mmu-miR-1896
- mmu-miR-26a-5p
- mmu-miR-1198-5p
- mmu-miR-3473a
- mmu-miR-882
- mmu-miR-511-3p
- mmu-miR-3086-3p
- mmu-miR-712-5p
- mmu-miR-19b-3p
- mmu-miR-741-3p
- mmu-miR-3071-5p
- mmu-miR-669m-3p
- mmu-miR-143-3p
- mmu-miR-103-3p
- mmu-miR-145a-5p
- mmu-miR-182-5p
- mmu-miR-362-3p
- mmu-miR-30e-5p
- mmu-miR-301b-3p
- mmu-miR-466p-3p
- mmu-miR-541-5p
- mmu-miR-297b-5p
- mmu-miR-574-5p
- mmu-miR-466a-3p
- mmu-miR-344f-3p
- mmu-miR-185-5p
- mmu-miR-7b-5p
- mmu-miR-207
- mmu-miR-466d-3p
- mmu-miR-466m-3p
- mmu-miR-692
- mmu-miR-466q
- mmu-miR-467g
- mmu-miR-200c-3p
- mmu-miR-3085-3p
- mmu-miR-539-3p
- mmu-miR-669b-5p
- mmu-miR-205-5p
- mmu-miR-494-3p
- mmu-miR-3065-5p
- mmu-miR-344e-3p
- mmu-miR-3090-5p
- mmu-miR-466i-3p
- mmu-miR-466a-5p
- mmu-miR-3473c
- mmu-miR-3095-5p
- mmu-miR-1199-5p
- mmu-miR-466k
- mmu-miR-466f-3p
- mmu-miR-876-5p
- mmu-miR-3572-3p
- mmu-miR-340-5p
- mmu-miR-346-3p
- mmu-miR-329-3p
- mmu-miR-1904
- mmu-miR-1a-3p
- mmu-miR-1187
- mmu-miR-878-5p
- mmu-miR-148b-3p
- mmu-miR-410-3p
- mmu-miR-669g
- mmu-miR-466o-3p
- mmu-miR-1192
- mmu-miR-24-3p
- mmu-miR-146b-5p
- mmu-miR-297c-5p
- mmu-miR-200b-3p
- mmu-miR-466p-5p
- mmu-miR-466d-5p
- mmu-miR-208a-5p
- mmu-miR-466i-5p
- mmu-miR-1955-3p
- mmu-miR-126a-3p
- mmu-miR-20a-5p
- mmu-miR-5125
- mmu-miR-142a-3p
- mmu-miR-544-3p
- mmu-miR-21a-5p
- mmu-miR-495-3p
- mmu-miR-17-5p
- mmu-miR-669f-3p
- mmu-miR-7a-2-3p
- mmu-miR-129-1-3p
- mmu-miR-5101
- mmu-miR-149-5p
- mmu-miR-362-5p
- mmu-miR-1b-5p
- mmu-miR-29b-3p
- mmu-miR-125a-5p
- mmu-miR-9-5p
- mmu-miR-3097-3p
- mmu-miR-344d-3p
- mmu-miR-3098-3p
- mmu-miR-152-3p
- mmu-miR-187-3p
- mmu-miR-466l-3p
- mmu-miR-122-5p
- mmu-miR-694
- mmu-miR-219a-5p
- mmu-miR-133a-3p
- mmu-miR-223-3p
- mmu-miR-346-5p
- mmu-miR-3473d
